GO term: hippocampal mossy fiber
Species: Bos taurus
Database: Gene Ontology annotations
Description: An axon of a hippocampal granule cell, including dentate gyrus granule cell and CA3 granule cell, characterized by expansions (mossy fiber expansions) giving the fibers a mossy appearance. These unmyelinated axons were first described by Ramon y Cajal.
Identifier: GO:0097457
Parent terms: is a axon
Child terms with annotated genes: dentate gyrus mossy fiber (1)
Aspect: cellular component
Evidence codes: IEA electronic annotation

Genes annotated directly (1):
- SLC30A3 (solute carrier family 30 member 3): located in, IEA

Further genes annotated to more specific terms (1):
MAPK8IP1
